# ETV6

Organism: Homo sapiens
Source: Harmonizome dataset Pathway Commons Protein-Protein Interactions
Set type: interacting protein
Association: protein-protein associations from low-throughput or high-throughput protein-protein interaction data
Measurement: association by data aggregation

ets variant 6. This gene encodes an ETS family transcription factor. The product of this gene contains two functional domains: a N-terminal pointed (PNT) domain that is involved in protein-protein interactions with itself and other proteins, and a C-terminal DNA-binding domain. Gene knockout studies in mice suggest that it is required for hematopoiesis and maintenance of the developing vascular network. This gene is known to be involved in a large number of chromosomal rearrangements associated with leukemia and congenital fibrosarcoma. [provided by RefSeq, Sep 2008] (NCBI Entrez Gene Database, 2120)

Genes (1014):
ABCA1, ABCA9, ABCB1, ABCF1, ABCF3, ABRA, ACACA, ACACB, ACIN1, ACTA1, ACTB, ACTC1, ACTL6A, ACTR1A, ACTR2, ADAMTS20, ADNP, AFG2A, AFG2B, AGK, AGPAT1, AHNAK, AHNAK2, AIFM2, AJAP1,
AKAP8, ALPK3, ANAPC1, ANAPC2, ANAPC7, ANLN, ANXA11, ANXA7, AP1B1, AP3B1, AP4B1, APBB1IP, API5, AQR, ARAP1, ARCN1, ARF4, ARF5, ARFGAP1, ARFGEF2, ARFIP1, ARG1, ARGLU1, ARHGEF1, ARHGEF2,
ARID1A, ARID4B, ARID5B, ATM, ATP5F1C, ATP5PO, ATP6V1D, ATR, ATRX, AURKA, AURKB, BABAM1, BAHCC1, BAZ1A, BCAS2, BCL11B, BCL7C, BCLAF1, BCR, BDH1, BICRA, BID, BLM, BPTF, BRD10,
BRD2, BRD4, BRD7, BRD8, BRIX1, BRWD1, BTAF1, BUB1, BUB1B, BUB3, BZW1, BZW2, C4A, CACNA1G, CALCOCO2, CALD1, CAND1, CAPG, CAPZA1, CARD10, CAVIN3, CBFB, CCM2L, CCNB1, CCNT1,
CCT2, CCT3, CCT4, CCT5, CCT6A, CCT7, CCT8, CDC16, CDC20, CDC23, CDC26, CDC27, CDC42EP1, CDC5L, CDC73, CDK1, CDK12, CDK3, CDK5RAP2, CDK9, CDKN2AIP, CDV3, CENPV, CEP170, CEP55,
CEP57, CFAP91, CFL1, CHAF1B, CHD1L, CHD3, CHD4, CHD7, CHD8, CHEK1, CHERP, CKAP4, CKAP5, CLASP1, CLEC11A, CLINT1, CLP1, CLSTN1, CNOT1, CNOT10, CNOT11, CNOT12, CNOT3, CNOT4, CNTN5,
COPA, COPB1, COPB2, COPG1, COPG2, COPS3, COPS5, COPS6, CPNE3, CPSF1, CPSF2, CPSF3, CPSF4, CPSF7, CRKL, CROCC, CSE1L, CSF1, CSK, CSMD2, CSTF3, CTBP1, CTNNA1, CTNND1, CTR9,
CTTN, CUL1, CWC15, CYBA, CYP2U1, DACT1, DCTN1, DCTN2, DDB1, DDX1, DDX17, DDX19A, DDX19B, DDX21, DDX23, DDX24, DDX39A, DDX39B, DDX3X, DDX41, DDX42, DDX46, DDX47, DDX5, DDX51,
DDX6, DENND3, DENND6B, DEPDC7, DHX15, DHX58, DHX8, DHX9, DIAPH1, DIAPH3, DIDO1, DIP2B, DIRAS2, DMAP1, DNAH8, DNAJA1, DNAJB12, DNAJC13, DNM1L, DNM2, DOCK1, DOCK2, DOCK5, DOCK8, DPF2,
DPM1, DRG1, DSP, DTYMK, DUSP15, DYNC1H1, DYNC1LI1, DYNC1LI2, DYNLRB1, EBNA1BP2, ECT2, EDC4, EEF1A1, EEFSEC, EFTUD2, EHD1, EHD4, EHHADH, EHMT1, EIF2B4, EIF2D, EIF2S1, EIF2S2, EIF2S3, EIF3B,
EIF3E, EIF3G, EIF3H, EIF3I, EIF3L, EIF4A1, EIF4A2, EIF4A3, EIF4G2, EIF5B, ELAVL1, ELF2, ELFN1, ELP1, ENAH, EP400, EPB41L3, EPC1, EPPK1, EPS8L2, ERAL1, ERBIN, ERCC1, ERCC6L, ERP44,
ETF1, ETV3, EWSR1, EXOC1, EXOC2, EXOC3, EXOC4, EXOC5, EXOC7, EXOSC1, EXOSC10, EXOSC6, FAF1, FAF2, FAM117B, FANCD2, FANCI, FANCM, FASN, FASTKD1, FBXL6, FEN1, FERMT1, FERMT3, FHOD1,
FIP1L1, FLI1, FLNA, FN1, FOSL2, FOXC2, FRMD6, FRMPD4, FUBP1, FUS, FYTTD1, FZD10, FZR1, G3BP2, GAB2, GABRR1, GAPDH, GATAD2A, GATAD2B, GCN1, GEMIN4, GEMIN5, GEMIN6, GFPT1, GMPS,
GNA14, GNAS, GNB3, GOLGB1, GPR158, GPS2, GRB2, GSDME, GSK3B, GSPT1, GTF2I, GTF3C1, GTF3C2, GTF3C3, GTF3C4, GTF3C5, GTPBP1, GTPBP4, GULP1, H1-1, H2AC4, H2AZ1, H2BC14, H3-3A, HADHB,
HAUS7, HBS1L, HCFC2, HDAC1, HDAC2, HDAC3, HDAC6, HDAC9, HDLBP, HELLS, HIC2, HIP1R, HIRA, HK1, HLTF, HNRNPA0, HNRNPA1, HNRNPA2B1, HNRNPA3, HNRNPAB, HNRNPC, HNRNPD, HNRNPF, HNRNPH1, HNRNPK,
HNRNPM, HNRNPR, HNRNPU, HOXA10, HOXB5, HSD17B4, HSP90AA1, HSP90AB1, HSP90B1, HSPA12A, HSPA5, HSPA6, HSPA8, HSPB1, HSPD1, HTATSF1, HUWE1, IGF2BP2, IK, IL16, IL1B, ILF2, ILF3, ILK, IMMT,
INSM1, INTS1, INTS12, INTS13, INTS3, INTS6, INTS8, IPO5, IPO7, IPO9, IQCB1, IQGAP1, IRF8, ITGAL, ITPK1, JUN, KALRN, KANK2, KANSL1, KARS1, KAT5, KCNG3, KDM1A, KHDRBS1, KIAA0319,
KIF11, KIF12, KIF20B, KIF21A, KIF27, KIF2C, KIF4A, KIFBP, KLF10, KMT2A, KMT2D, KNL1, KPNA1, KPNA2, KPNB1, KTI12, L3MBTL1, LAS1L, LBX2, LCN12, LDLRAP1, LENG9, LGALS1, LGALS7B, LIMS1,
LMNA, LMO7, LOX, LRP1B, LRRC1, LRRC40, LRRC47, LRWD1, LUC7L2, LUZP1, MACF1, MAD1L1, MAGEB10, MAGED2, MAGEE2, MAGI1, MAP1A, MAP2K2, MAP2K3, MAP2K4, MAP2K7, MAP3K1, MAP3K5, MAP3K7, MAP7,
MAP7D1, MAPK14, MAPK3, MARK2, MAST4, MATN4, MATR3, MAX, MBD3, MCF2L2, MCM4, MCTP2, MDN1, MED12, MED12L, MED16, MED4, MELK, METTL13, MFHAS1, MIB1, MIDEAS, MLH1, MLKL, MORF4L1,
MORF4L2, MPP2, MRE11, MRGBP, MRPL14, MRTFA, MSH2, MSH6, MTA2, MTA3, MTREX, MTRF1, MUC3A, MUC5AC, MVP, MYBBP1A, MYC, MYH9, MYO15B, MYO18A, MYO1D, NACC1, NAIP, NAT10, NAV3,
NBN, NCAPD2, NCAPG, NCAPH, NCOR1, NCOR2, NDC80, NEDD8, NELFB, NELFCD, NF1, NFIC, NFIL3, NFKB2, NIBAN2, NIPBL, NOLC1, NOMO2, NONO, NPC1L1, NPM1, NPR1, NPTX2, NR2C2, NR2F2,
NR2F6, NRDC, NRG1, NSF, NSUN5, NUCLEOLIN, NUDC, NUDT21, NUF2, NUP107, NUP153, NUP155, NUP37, NUP50, NUP93, NUP98, OBSCN, OLA1, OPHN1, ORC2, ORC3, OTUD4, OXSR1, PABPC1, PABPN1,
PADI2, PAK1, PAK4, PALD1, PARP1, PARP4, PARVA, PARVB, PAXIP1, PBRM1, PCBP1, PCBP2, PCF11, PCNT, PDCD6IP, PDGFRB, PDHA2, PDLIM4, PDLIM7, PDS5B, PELO, PELP1, PFDN2, PFKM, PFKP,
PGD, PHF20, PHF6, PHGDH, PICALM, PIK3R4, PIN1, PITX2, PKM, PKN2, PKP3, PLA2G4A, PLAA, PLEC, PLEKHH1, PLK1, PLOD2, PLRG1, PML, PNN, POGZ, POLD1, POLE, POLG, POLR1C,
POLR2A, POLR2E, POLR3A, POLR3D, POLR3E, POP4, PPA2, PPFIA1, PPIP5K2, PPM1D, PPP1CA, PPP2R1A, PPP2R1B, PPP2R3B, PRCC, PREX2, PRG4, PRKAG1, PRKAR1B, PRKDC, PRP4K, PRPF19, PRPF3, PRPF40A, PRPF6,
PRPF8, PRR11, PRRC2A, PSMA3, PSMC1, PSMC2, PSMC3, PSMC4, PSMC5, PSMC6, PSMD1, PSMD11, PSMD12, PSMD13, PSMD2, PSMD3, PSTPIP2, PTBP1, PTBP2, PTBP3, PUF60, PUM1, PUM2, PURA, PWP1,
QPCTL, RAB11FIP5, RACGAP1, RAD18, RAD21, RAD50, RAE1, RAG1, RALGAPA1, RALY, RANBP2, RANGAP1, RAVER1, RBBP4, RBBP5, RBBP7, RBFA, RBFOX2, RBM10, RBM14, RBM15, RBM17, RBM39, RBM4, RBM45,
RBM7, RBMX, RCOR1, RFC2, RFC3, RFC4, RFC5, RFX1, RFX5, RFX7, RIF1, RIMS2, RING1, RIOK1, RNF130, RNF17, RNF2, RNF32-DT, ROCK2, RPL12, RPL13, RPL19, RPL22, RPL23A, RPL24,
RPL26L1, RPL3, RPL31, RPL36, RPL4, RPL7A, RPL8, RPLP0, RPP30, RPRD2, RPS13, RPS14, RPS16, RPS18, RPS19, RPS2, RPS21, RPS25, RPS27L, RPS3, RPS6KA4, RPS6KB2, RRM1, RRP1B, RTCB,
RUNX1, RUNX2, RUVBL1, RUVBL2, RXRB, SACS, SAMD9L, SART1, SBNO2, SCAF8, SCRIB, SCYL2, SDF4, SDHA, SEC11C, SEC16A, SEC23A, SEC23B, SEC24C, SEC31B, SEH1L, SENP3, SEPTIN7, SEPTIN9, SERPINH1,
SETX, SF3A1, SF3A2, SF3A3, SF3B1, SF3B2, SF3B3, SF3B4, SFI1, SFPQ, SGO2, SH3RF1, SHANK2, SHC1, SHE, SHOC2, SHROOM3, SIN3A, SIPA1L3, SKP1, SLC25A10, SMARCA2, SMARCA5, SMARCAD1, SMARCB1,
SMARCC1, SMARCC2, SMARCD1, SMARCE1, SMC1A, SMC2, SMC3, SMC4, SMC6, SMCHD1, SMN2, SMTN, SMURF1, SMYD4, SNAPC4, SND1, SNRNP200, SNRNP40, SNRNP70, SNRPA, SNRPA1, SNRPB2, SNRPD1, SNRPD2, SNRPD3,
SNRPE, SNRPF, SNUPN, SNW1, SNX12, SNX19, SNX2, SOCS1, SOCS3, SOX2, SPATA31H1, SPEN, SPTAN1, SPTBN1, SQOR, SQSTM1, SREK1, SRP19, SRP54, SRP68, SRP72, SRRM1, SRRM2, SRSF1, SRSF11,
SRSF2, SRSF3, SRSF4, SRSF5, SRSF6, SRSF7, SSUH2, ST6GALNAC6, STAB1, STAG1, STAG2, STAT3, STK24, SUCLG1, SUCLG2, SUGT1, SUMO1, SUMO2, SUPT16H, SUPV3L1, SYMPK, SYNCRIP, SYNE1, TAF12, TAF15,
TAF2, TAF5L, TAF9, TANC2, TAOK1, TARDBP, TBL1XR1, TBL2, TCP1, TDG, TENM2, TEX2, THAP1, THOC1, THOC2, THRAP3, TIAL1, TIMM50, TLN1, TLN2, TMEM131L, TMOD3, TMPO, TMPRSS11A, TNFAIP2,
TNFRSF18, TNPO1, TNR, TNS2, TOX4, TPH1, TPP1, TPR, TPX2, TRABD2A, TRAF3, TRAK1, TRAP1, TRIM21, TRIM27, TRIM28, TRIP12, TRIP13, TRMT1L, TRPM1, TRRAP, TRUB1, TSG101, TTK, TUBA1C,
TUBA3E, TUBA4A, TUBB, TUBB1, TUBB3, TUBB4B, TUBB6, TUBG1, TUBGCP2, TUBGCP3, TUBGCP4, TUFM, TWF1, TXN, U2AF1, U2AF2, U2SURP, UBA1, UBA5, UBA52, UBC, UBE2I, UBE2M, UBE2N, UBE2Q1,
UBE2S, UBL4A, UBN1, UBTF, UCHL5, UMPS, UNC45A, UPF1, UPF2, UQCRFS1, USO1, USP10, USP24, USP36, USP39, USP47, USP48, USP7, USP9X, VASP, VIM, VPS33A, VPS33B, VPS36, VPS51,
VRK1, WAPL, WDFY3, WDR18, WDR33, WDR5, WIPF1, WIZ, WRNIP1, XKRX, XPO5, XPO6, XRCC6, XRN2, XYLT1, YAF2, YBX3, YEATS4, YLPM1, YTHDC2, YWHAE, YY1, ZBTB18, ZBTB40, ZBTB7C,
ZC3H18, ZC3H7B, ZC3HC1, ZFHX3, ZMYM3, ZNF106, ZNF326, ZNF354B, ZNF541, ZNF586, ZNF638, ZNF703, ZNF740, ZZEF1

Link: http://www.ncbi.nlm.nih.gov/gene/2120
